Organism: Homo sapiens
Source: Harmonizome dataset Rummagene Transcription Factor Associations 2026
Set type: transcription factor
Association: gene-transcription factor associations from automated text-mining of biomedical literature
Measurement: association by text-mining

Genes (1266):
ABCC1, ABCG1, ABI3, ABLIM2, ABR, ACE, ACER2, ACKR5, ACP5, ACRBP, ACSL5, ACTG1, ACTN1, ACVRL1, ADA, ADAM12, ADAM9, ADAMTS1, ADAMTS4, ADAP1, ADAP2, ADCY4, ADCY7, ADM, ADORA3,
ADPRH, AIF1, AIM2, AKAP12, AKIRIN1, AKR1B1, AKT3, ALDH1A3, ALOX5, ALOX5AP, ANGPT2, ANKRD22, ANKRD55, ANXA1, ANXA5, AOAH, AOC3, AP1S2, AP2M1, APBB1IP, APH1B, APOBEC3A, APOBEC3C, APOBEC3D, APOBEC3G,
APOLD1, ARAP3, AREG, ARF3, ARHGAP17, ARHGAP23, ARHGAP25, ARHGAP30, ARHGAP31, ARHGAP9, ARHGDIB, ARHGEF2, ARHGEF3, ARHGEF6, ARID5B, ARL11, ARL2, ARL2BP, ARL4C, ARL5B, ARMCX1, ARPC1B, ARPC2, ARRB1, ARRB2,
ARRDC2, ASAH1, ASAP1, ASB2, ASF1B, ATF3, ATP13A2, ATP1B3, ATP2B4, ATP6AP1, ATP6V0A1, ATP6V0C, ATP6V0D1, AURKB, AXL, B4GALT1, BAALC, BACE2, BANK1, BASP1, BCAT1, BCL11A, BCL2A1, BCL6B, BEST1,
BEX4, BIN2, BIRC3, BLNK, BLVRA, BMF, BMP2, BMP6, BMPER, BNIP3L, BPI, BSG, BTG1, BTG2, BTK, BTN2A2, BTN3A3, C11orf96, C1orf162, C1orf54, C1QA, C1QB, C1QC, C1QTNF1, C2CD2,
C3AR1, C5AR1, CACHD1, CALCRL, CAP1, CAPNS1, CARD6, CASKIN2, CASP1, CASP4, CASS4, CAV1, CBL, CCDC6, CCL18, CCL19, CCL2, CCL23, CCL24, CCL5, CCND3, CCNG2, CCR1, CCR2, CCR7,
CCRL2, CD101, CD160, CD163, CD163L1, CD180, CD2, CD200R1, CD22, CD226, CD244, CD247, CD27, CD300A, CD300C, CD33, CD36, CD37, CD38, CD3D, CD3E, CD3G, CD4, CD44, CD48,
CD5, CD52, CD53, CD55, CD5L, CD68, CD69, CD72, CD74, CD79A, CD79B, CD80, CD83, CD84, CD86, CD8A, CD93, CD96, CDC42SE1, CDC7, CDCP1, CDH13, CDH5, CDK16, CEACAM1,
CEACAM21, CEACAM8, CEBPD, CELF2, CETP, CFD, CFP, CH25H, CHMP1B, CHST11, CHST15, CHSY1, CHSY3, CIITA, CLC, CLEC10A, CLEC12A, CLEC1B, CLEC2B, CLEC4A, CLEC4E, CLEC4G, CLEC4M, CLEC7A, CLEC9A,
CLIC1, CLIC2, CLSTN1, CMA1, CMIP, CMKLR1, CMPK2, CMTM3, CMTM7, CNRIP1, CNTN1, COQ10B, CORO1A, CORO1B, CORO1C, CORO2B, COTL1, CPEB4, CPNE2, CPT1A, CPVL, CR1, CR1L, CREB5, CRHBP,
CRISPLD1, CRTAP, CSF1, CSF1R, CSF2RA, CSF2RB, CSF3R, CSNK1G2, CSRNP1, CST7, CTLA4, CTNS, CTSB, CTSC, CTSS, CTSW, CTTNBP2NL, CXCL10, CXCL11, CXCL16, CXCL9, CXCR1, CXCR2, CXCR4, CXorf65,
CYBA, CYBB, CYP2S1, CYSLTR1, CYTH4, CYTIP, CYYR1, DAB2, DAPP1, DCHS1, DCK, DDR2, DEF6, DEFA3, DEFA4, DENND2D, DENND3, DGKA, DGKG, DHRS9, DLG4, DLL1, DLL4, DNAJC5B, DNASE1L3,
DNMT1, DOCK10, DOCK11, DOCK2, DOCK8, DOK2, DOK3, DPEP2, DPYSL2, DTL, DUSP1, DUSP10, DUSP18, DUSP4, DUSP5, DUSP7, DYSF, E2F3, EBF1, EBI3, ECM1, EDN1, EEIG2, EFNA5, EFNB2,
EGR1, EGR2, EGR3, EHD3, EHD4, ELF4, ELK3, ELOVL1, EMB, EMCN, EMILIN2, EML1, EMP1, EMP3, ENG, ENTPD1, EOMES, EPB41L2, EPB41L3, EPHB2, ERG, ERGIC1, ESAM, ETS1, ETS2,
ETV5, ETV6, EVI2A, EVI2B, F13A1, F2R, F2RL2, F8, FABP3, FAM131A, FAM167B, FAM171B, FAM43A, FAM78A, FANCD2, FAR1, FAR2, FBN2, FBP1, FBXL7, FCER1G, FCGR1A, FCGR2A, FCGR2B, FCGR3A,
FCHO2, FCHSD2, FCN1, FCN2, FCN3, FERMT3, FEZ2, FGD2, FGD3, FGD5, FGF21, FGFR1, FGL2, FGR, FHL1, FILIP1L, FKBP15, FKBP1A, FKBP9, FLI1, FLT1, FLT4, FMNL1, FMNL2, FOLR2,
FOSB, FOSL2, FPR1, FPR2, FPR3, FRMD3, FRMD4A, FRMD4B, FSCN1, FST, FTSJ1, FUT8, FXYD5, FXYD6, FYN, G6PC3, G6PD, GAB2, GAB3, GADD45B, GADD45G, GALC, GALNT10, GALNT14, GALNT6,
GALNT7, GAS2L3, GAS7, GATA3, GBGT1, GBP1, GBP4, GBP5, GCA, GCNT1, GDF15, GDI1, GFRA2, GGTA1, GIMAP1, GIMAP4, GIMAP5, GIMAP6, GIMAP7, GIMAP8, GIT1, GJA1, GLA, GLB1, GLIPR1,
GLIPR2, GMEB1, GMFG, GMIP, GMPR, GNA13, GNA15, GNB4, GNG2, GNGT2, GNPDA1, GNS, GP1BA, GPD1L, GPD2, GPM6A, GPNMB, GPR132, GPR137B, GPR160, GPR171, GPR174, GPR183, GPR34, GPR4,
GPR65, GPR82, GPR85, GPRIN3, GPSM3, GPX7, GRAMD1A, GRAP2, GRAPL, GRB2, GRID1, GRN, GSTP1, GTPBP1, GYG1, GYPC, GZMA, GZMK, HAS2, HAVCR2, HBEGF, HBP1, HCK, HCLS1, HCST,
HDAC7, HDAC9, HECW2, HEG1, HIF1A, HIP1, HIPK1, HK1, HK2, HK3, HLA-A, HLA-B, HLA-C, HLA-DMA, HLA-DMB, HLA-DOA, HLA-DPA1, HLA-DPB1, HLA-DQA1, HLA-DQA2, HLA-DQB2, HLA-DRA, HLA-E, HLA-F, HLA-G,
HMOX1, HOXB2, HOXB6, HPGDS, HPS3, HPS5, HPSE, HRH1, HSPB8, HVCN1, HYAL2, ICAM1, ICAM2, ICOS, ID2, ID3, IDO1, IER3, IFI16, IFI27, IFI27L2, IFI30, IFITM1, IFNGR1, IFNGR2,
IFT52, IGF1R, IGFBP1, IGLL5, IGSF21, IGSF6, IKBKE, IKZF1, IKZF3, IL10, IL10RA, IL12RB1, IL13RA2, IL15RA, IL16, IL18, IL18BP, IL18RAP, IL1B, IL1RN, IL27RA, IL2RA, IL2RB, IL2RG, IL32,
IL33, IL33R, IL3RA, IL6, IL7R, ILF2, INPP5D, INTS9, IPCEF1, IQGAP1, IRAK3, IRF8, IRF9, IRS2, ITGAD, ITGAL, ITGAM, ITGAX, ITGB2, ITK, ITLN1, ITPKB, ITPKC, ITPRIP, JAK3,
JAM2, JDP2, JOSD1, JUN, JUNB, JUND, KCNA3, KCNAB1, KCNAB2, KCNE3, KCNH7, KCNJ10, KCNJ2, KCNK1, KCNK6, KCNMB4, KCNQ1, KCTD12, KDM6B, KDR, KIAA0513, KIF21B, KIF3C, KLF11, KLF2,
KLF4, KLF6, KLF7, KLHL6, KLRB1, KREMEN1, LAIR1, LAPTM5, LATS2, LBP, LCK, LCP1, LCP2, LDB2, LDLR, LGALS2, LGALS9, LGALS9B, LGALS9C, LGMN, LHFPL2, LIFR, LILRA1, LILRA2, LILRA5,
LILRB1, LILRB2, LILRB3, LILRB4, LILRB5, LIMK1, LIPA, LOXL3, LPAR1, LPAR5, LPAR6, LPCAT1, LPCAT2, LPXN, LRP12, LRRC25, LRRC4, LRRC55, LRRC8A, LRRC8B, LRRC8C, LRRK1, LRRTM2, LSP1, LST1,
LTF, LY75, LY86, LY9, LY96, LYN, LYVE1, LYZ, MAFF, MAML2, MAN2B1, MAP1LC3B, MAP1LC3B2, MAP3K3, MAP3K6, MAP3K8, MAP4K1, MAPK3, MAPRE1, MAPRE2, MARCKS, MARCO, MARK2, MBOAT1, MCL1,
MCM5, MCM6, MCOLN1, MCOLN2, MCTP1, MDFIC, ME2, MEF2C, MEF2D, MEFV, METRNL, MFAP5, MFNG, MFSD1, MGAM, MGAT5, MICAL1, MICB, MID1, MITF, MKI67, MLKL, MMD, MMP8, MMP9,
MMRN1, MMRN2, MNDA, MPEG1, MPP1, MPV17, MPZL1, MRC1, MS4A3, MS4A4A, MS4A6A, MS4A7, MSN, MSR1, MTHFD2, MTMR2, MX2, MXD1, MXRA5, MYADM, MYC, MYCT1, MYL12A, MYO1F, MYO1G,
MYO5A, MYOF, NAGK, NAV1, NBL1, NCAM1, NCAPH, NCEH1, NCF1, NCF2, NCF4, NCKAP1L, NDE1, NDRG3, NDST3, NDUFAF3, NEDD9, NFAM1, NFATC1, NFATC2, NFE2L3, NHSL2, NIN, NKG7, NLRC4,
NLRP3, NOD2, NOS3, NPC1, NPC2, NPL, NPR1, NPY1R, NR1H2, NR2F1, NR4A1, NR4A2, NR4A3, NRARP, NRG3, NRM, NRN1, NRP1, NRP2, NTN4, NUAK1, OAS2, OAS3, OGFRL1, OIT3,
OLFM1, OLFM4, OLFML2B, ORAI2, OSBPL10, OSBPL5, OTOA, P2RY1, P2RY10, P2RY12, P2RY13, P2RY14, P2RY6, P2RY8, PADI2, PAG1, PAPPA2, PARP8, PARVG, PASK, PCDH12, PCDH17, PCDHB7, PCK1, PDCD1LG2,
PDE1B, PDE2A, PDE4B, PDE6D, PDE6G, PDLIM3, PDLIM7, PEA15, PECAM1, PEF1, PELI1, PFKFB2, PFKFB3, PFKFB4, PGA3, PGA4, PGA5, PGF, PGM2L1, PGM5, PHACTR1, PHACTR2, PHC1, PHKA1, PHLDA1,
PHLPP2, PI4K2A, PIK3CD, PIK3CG, PIK3IP1, PIK3R3, PIK3R5, PIK3R6, PILRA, PIM1, PIM2, PIP4K2A, PLA2G15, PLA2G4A, PLA2G7, PLAC8, PLAGL1, PLAU, PLAUR, PLBD1, PLCB2, PLD3, PLEK, PLEKHA2, PLEKHB2,
PLEKHG2, PLEKHO1, PLEKHO2, PLIN2, PLK3, PLTP, PLXDC1, PLXDC2, PLXNA1, PLXNA2, PLXNC1, PLXND1, PMAIP1, PNMA1, PNRC1, POFUT4, POTEF, POU2F1, PPARD, PPARGC1A, PPM1D, PPM1M, PPM1N, PPP1R10, PPP1R15A,
PPP1R16B, PPT1, PRAF2, PRCP, PRDM1, PREX1, PRF1, PRICKLE2, PRKAR1A, PRKAR2B, PRKCB, PRKCD, PRKCH, PRNP, PROK2, PRR11, PRR5L, PRRX1, PRUNE2, PSMB9, PSMC4, PSTPIP2, PTAFR, PTGER2, PTGER4,
PTGS1, PTGS2, PTP4A1, PTP4A3, PTPN22, PTPRB, PTPRC, PTPRCAP, PTPRE, PTPRH, PTPRO, PVALB, PXDN, PYCARD, PYHIN1, QPCT, RAB20, RAB31, RAB3IL1, RAB8B, RAC2, RALGDS, RAMP2, RAP2B, RASA3,
RASAL3, RASGRP1, RASGRP3, RASGRP4, RASIP1, RASSF2, RAVER2, RBMS2, RBP7, RCC2, RCSD1, RECK, REEP1, RELL1, RELN, RELT, RENBP, RGL1, RGS1, RGS10, RGS16, RGS18, RGS2, RGS7BP, RHOB,
RHOG, RHOH, RHOJ, RIN2, RIPK2, RIPK3, RNASE1, RNASE2, RNASE6, RNASET2, RNF122, RNF135, RNF144A, RNF24, ROBO4, ROPN1L, ROR1, RRAS, RSU1, RUMY4, RUNX1, RUNX2, RUNX3, RYBP, S100A10,
S100A11, S100A12, S100A8, S100A9, S100B, S1PR3, SAMD9L, SAMSN1, SASH1, SASH3, SCUBE2, SDC3, SDCBP, SEC14L1, SECTM1, SEL1L3, SELL, SELPLG, SEMA3F, SEMA4A, SEMA4C, SEMA6A, SERPINB1, SERPINB8, SERPINB9,
SERPINE1, SFMBT2, SFXN3, SGK1, SGSH, SH2B3, SH2D1A, SH2D3C, SH3BGRL, SH3BP1, SH3BP5, SHE, SHROOM4, SIDT1, SIGLEC1, SIGLEC10, SIGLEC11, SIGLEC14, SIGLEC5, SIGLEC7, SIGLEC9, SIK1, SIPA1, SIRAL1, SIRPB1,
SIRPB2, SIRPD, SIRPG, SKAP2, SLA, SLAMF1, SLAMF6, SLAMF7, SLAMF8, SLC15A2, SLC15A3, SLC16A6, SLC16A9, SLC18A2, SLC1A3, SLC25A24, SLC25A25, SLC26A2, SLC2A14, SLC2A3, SLC31A2, SLC35C1, SLC36A1, SLC37A1, SLC37A2,
SLC38A2, SLC39A10, SLC41A1, SLC43A2, SLC44A2, SLC6A6, SLC7A6, SLC7A7, SLC7A8, SLC8A1, SLC9A1, SLC9A9, SLFN11, SLFN12L, SMAD9, SMAP2, SMTN, SNRK, SNTB2, SNX29, SOCS3, SOX17, SPI1, SPIC, SPOCK2,
SPRY2, SPRY4, SPTLC2, SRF, SRGN, SRI, SSBP2, SSH2, ST6GALNAC2, ST6GALNAC3, ST8SIA4, STAB1, STAB2, STARD8, STAT3, STK10, STK17A, STK17B, STON2, STX11, STX12, STXBP1, SUCNR1, SUSD1, SWAP70,
SYK, SYTL3, TAGAP, TAGLN2, TAP1, TAP2, TBC1D30, TBCB, TBX18, TBXAS1, TCF4, TCN2, TCP11L2, TCTN2, TEAD4, TECR, TEK, TFEC, TFPI2, TGFB1, TGFBR2, TGFBR3, TGIF1, THBD, THEMIS,
THSD7B, TIE1, TIMD4, TIMP1, TIMP2, TINAGL1, TIPE2, TLE3, TLE4, TLR1, TLR2, TLR4, TLR5, TLR7, TLR8, TM4SF1, TM4SF18, TM6SF1, TMC6, TMC8, TMCC3, TMED3, TMEM106A, TMEM140, TMEM144,
TMEM150B, TMEM164, TMEM181, TMEM185A, TMEM185B, TMEM229B, TMEM26, TMEM50A, TMEM71, TMEM86A, TMEM88, TMPRSS2, TMSB10, TNF, TNFAIP1, TNFAIP3, TNFAIP6, TNFAIP8, TNFRSF10C, TNFRSF11A, TNFRSF1B, TNFRSF21, TNFRSF9, TNFSF13B, TNFSF8,
TOMM40L, TOP6BL, TOX, TOX3, TP53I11, TPP1, TPSAB1, TRAFD1, TRAT1, TREM1, TRIB1, TRIM15, TRIM22, TRPV2, TSC22D2, TSPAN11, TSPAN14, TSPAN15, TSPAN18, TSPAN7, TTC7B, TTYH2, TTYH3, TULP3, TXNIP,
TYROBP, UBASH3A, UBASH3B, UBXN11, UCP2, UNC13D, UNC93B1, UPP1, USP11, VASH1, VASP, VAV1, VCAM1, VDR, VMO1, VNN2, VSIG4, VWA5A, WAS, WASF2, WDFY4, WDR1, WIPF1, WIPI1, XCR1,
XPO6, XYLT1, YWHAZ, ZC3H12A, ZDHHC7, ZEB2, ZFP36, ZMIZ1, ZNF185, ZNF366, ZNF385A, ZNF710, ZNF93, ZNFX1, ZSWIM6, ZYX

Gene list: PMC11309649-medi-103-e37185-s002.xlsx-Sheet1-FOS_FOS
Study: PMC11309649
